Erythrocytes, Limb buds
Mus musculus, singleCellBase

Papers: Unblending of Transcriptional Condensates in Human Repeat Expansion Disease
Tissue: Limb buds

Markers, PMID 32386547 (3):
- Hba-a2 (hemoglobin alpha, adult chain 2)
- Hbb-bs (hemoglobin, beta adult s chain)
- Hbb-bh1 (hemoglobin Z, beta-like embryonic chain)
